response to mechanical stimulus
Mus musculus, miEAA, miRPathDB GO Biological process mature

microRNAs (1):
- mmu-miR-16-5p
